GOMF_L_ASPARAGINE_SODIUM_SYMPORTER_ACTIVITY
Homo sapiens, MSigDB 2026.2.Hs, GO molecular function

L-asparagine:sodium symporter activity

Exact source: GO:0140901

Members (5):
- SLC38A2 (solute carrier family 38 member 2)
- SLC38A4 (solute carrier family 38 member 4)
- SLC38A1 (solute carrier family 38 member 1)
- SLC38A7 (solute carrier family 38 member 7)
- SLC6A15 (solute carrier family 6 member 15)
